positive regulation of monoatomic ion transmembrane transport
Mus musculus, Gene Ontology annotations

Any process that activates or increases the frequency, rate or extent of the directed movement of ions from one side of a membrane to the other.

Identifier: GO:0034767
Synonyms: positive regulation of ion membrane transport; positive regulation of transmembrane ion transport; up regulation of transmembrane ion transport; up-regulation of transmembrane ion transport; upregulation of transmembrane ion transport
Parent terms: is a positive regulation of transmembrane transport; is a regulation of monoatomic ion transmembrane transport; is a positive regulation of monoatomic ion transport
Regulates: positively regulates monoatomic ion transmembrane transport
Child terms with annotated genes: positive regulation of ion transmembrane transporter activity (75); positive regulation of anion transmembrane transport (6); positive regulation of cation transmembrane transport (156)
Aspect: biological process
Evidence codes: IEA electronic annotation; IMP mutant phenotype; ISO sequence orthology

Genes annotated directly (7):
- Ano6 (anoctamin 6): involved in, IMP PMID:25651887; IEA; ISO
- Kcnc1 (potassium voltage gated channel, Shaw-related subfamily, member 1): involved in, ISO; IEA
- Nherf1 (NHERF family PDZ scaffold protein 1): involved in, ISO
- Nherf2 (NHERF family PDZ scaffold protein 2): involved in, ISO
- P2rx7 (purinergic receptor P2X, ligand-gated ion channel, 7): involved in, IEA; ISO
- Ptger2 (prostaglandin E receptor 2 (subtype EP2)): involved in, ISO; IEA
- Ptger4 (prostaglandin E receptor 4 (subtype EP4)): involved in, ISO

Further genes annotated to more specific terms (177):
Reln, Edn3, Oga, Slc26a6, Il13, Myo5a, Kcne5, Npsr1, Atp1b1, P2ry6, Kcnmb1, Scn1b, Kcnq1, Atp2a1, Ctss, Bmp4, Snca, F2r, Htr3b, Cacng2, Lrrc26, Cacna1d, Fxyd4, Lcn2, Htr3a,
Ppp3ca, Fgf13, Stac2, Cracr2a, Chp1, Ppp3r1, Cxcl10, Wnk3, Wnk1, Trpc6, Ms4a1, Cd19, G6pdx, Dpp6, Cacnb2, Stim2, Wnk4, Fxyd5, Atpsckmt, Hcn1, Trpc3, Tesc, Abl1, Prkg1, Atp1b3,
Prss8, Akap6, Fxyd7, Bak1, Ptgdr2, Cacnb4, Alox5, Asph, Kcnip2, Grin1, Ptafr, Kcnn4, Rgs7, Kcna1, Heph, Ank3, Pirt, Snap25, Tcaf1, F2rl3, Kcnj2, Amigo1, Casq1, Grm6, Xcl1,
Atp1b2, Kcnc2, Slc26a4, Cacng8, Cacna1c, Cav1, Stac3, Sri, Kcnj11, Nppa, Stim1, Agtr1a, Nipsnap2, Ifng, Dnm2, Nos1, Plp1, Nedd4l, Trpc1, F2, Stimate, Rapgef3, Rgn, Stac, Lrrc52,
Ehd3, Gsto1, Ffar1, Flna, Clec4b1, Cxcr3, Fxyd1, Vmp1, Coa8, Thy1, S100a1, G6pd2, Atp7a, P2rx5, Ppp3cc, Strit1, Fxyd6, Adcyap1r1, Clcn2, Wnk2, Plcg2, Lrrc38, Ntsr1, Akap5, Nlgn3,
Arc, Edn1, Adrb1, Plcg1, Cacnb3, Gper1, Ednra, Gpr39, Arf1, Ank2, Capn3, Slc26a9, Ager, Aplnr, Ppp3r2, Gjc2, Cemip, P2rx4, Kcne1, Cxcl9, Cd4, Fxyd2, Cacng3, Asic2, Trdn,
Kcne3, Drd1, Fgf14, Akap7, Cx3cl1, Ikbkb, Kcnk3, P2rx1, Cacng4, Fxyd3, Stk39, Cnksr3, Bdkrb1, Oprk1, Lrrc55, Fhl1, Pdpk1, Adrb2, Gimap3, Kcne2, Ppp3cb, Bax, Kif5b, Lhcgr, Gimap5,
Kcnh2, Cacna2d1
